Transcription factor: ZFP64 (ZFP64 zinc finger protein)
Species: Homo sapiens
Database: ChEA3 tissue library, circulatory
Content: genes co-expressed with the factor in samples of this tissue

Co-expressed genes (300):
FSD1 SPATA2L LRRC45 HYAL3 PAOX KATNB1 B4GALNT4 TMEM102 CEP131 SLC16A5 DHX34 NLE1 RGS19 MIIP MAF1 DNASE1L2 NADK ANKRD23 SHPK VPS37D XRCC3 LRFN4 RASSF7 LRWD1 CAPN10
PPCDC FBF1 ACTL10 MACROD1 ZNF446 SH2B2 RP11-262H14.5 PEX10 TMEM74B LRRC14 AMBRA1 UBL4A SPR RAC3 ELFN2 TMEM54 CDC34 OVCA2 RPUSD1 TNK1 RELL2 KIF12 ENKD1 MED22 MGAT5B
AXIN1 THAP4 C1orf159 PPM1J TRIM11 UCKL1 HEXIM2 SENP3 ETNK2 SLC66A2 ADAT3 SLC25A10 ELAC2 NAGS SMURF2P1 GPS1 RPUSD2 ZNF696 ATP5MF-PTCD1 NUBP2 CPTP PLPPR3 URAHP GLTPD2 MYO1C
KIF1C TSEN34 FRMD8 ATG4B PTGES2 IMPDH1 CTDP1 SLC4A2 FDXR C19orf25 ZBTB48 ALKBH4 GRK6 BCAT2 TARBP2 RTEL1 C8orf82 DNAAF19 E4F1 TRABD KRT15 PHOSPHO1 NELFB ESS2 ZNF837
THOP1 CDK5 SDHAF1 MRGBP PPP1R16A ANKRD54 COMTD1 CNTROB LMTK3 WRAP73 VASP CCDC22 CSNK1G2 ENDOG POLD1 FZR1 ANTKMT OXLD1 EDC4 MRPL38 PPP1R26 HES4 C10orf55 ADCK5 LRRC20
POLRMT DNAAF3 FASTKD4 RP11-178C3.8 PSCA FAM131C ARHGAP39 ARMC6 LKAAEAR1 GLI4 MAPK8IP1 CARD9 SMPD2 CLUH MAPK11 MCAT TPRN TMEM177 ABHD8 TMEM121 GNB1L SLC25A39 TSNARE1 DNAJC5 ZDHHC12
ARRDC1 PEX16 PPP1R35 HSD17B1 POMT2 RP11-80H5.5 CCDC183 BORCS6 CTU2 WDR18 MIR1199 STK25 ZNF775 HRAS MRPS34 SLC45A1 FBXL14 HGS CCDC78 CD320 YDJC CCNQ KIFC2 ARHGEF18 ATP6V0E2
SAC3D1 GALK1 MUTYH GAPDHS FNDC11 HSD17B1P1 SCO2 BRAT1 TBC1D29P ALOX12 MIEF2 F12 EPOP CTB-50L17.10 ABHD16B FKBPL TAF6L SNAP47 GCAT SNORC SPINDOC DUX4L50 SH3GLB2 ZBTB42 CNIH2
SSNA1 ZNF653 HPS6 SLC9A5 GALNS KIAA2013 RP11-343C2.11 SCRIB ADCK2 ASIC3 SLC39A3 EFNA3 UQCRC1 INPP5J BRMS1 ACD HDHD5 TNIP2 DRG2 SLC75A1 REEP6 ALDH4A1 TMUB1 JMJD7 RCC1L
NTHL1 SLX9 FBXO17 OGFOD3 SLC25A1P5 RITA1 TMCC2 EIPR1 SIRT7 ZMYND19 CC2D1B DYNC2I2 DEF8 ESRRA POMGNT2 CPSF4 CYSRT1 UNC119 ZNHIT2 PRR7 ZNF282 ZNF205 RP5-1187M17.10 GALE GAMT
CDK16 SMG5 STK11 ZNF787 FCHSD1 FREY1 GOLGA2P10 NT5C3B UBAC1 PUSL1 TEDC2 TWF2 ADRM1 GDF1 RCE1 CORO7 KPTN SLC33A2 USP5 LRRC46 ECE2 LLGL1 MRM1 TMEM161A PEX11G
NPLOC4 ACADS CFAP119 PXMP2 TP53I13 CACTIN DUS3L RPUSD3 ELMO3 RBM38 LRFN1 DOHH KLHL17 PNKP AAMP GMIP PRMT1 GPX4 PCSK4 NPM3 NCKIPSD SLC66A1 RILP UCK1 GAS2L1
